# aortic endothelial cell

Organism: Homo sapiens
Source: Harmonizome dataset TISSUES Text-mining Tissue Protein Expression Evidence Scores
Set type: tissue
Association: protein-tissue associations from automated text-mining of biomedical literature
Measurement: association by text-mining

Genes (508):
NOS3, KNG1, VCAM1, ICAM1, EDN1, IGHV3-11, FN1, SOD2, SELE, NTPCR, VWF, OLR1, SERPINE1, NPR1, CAT, AKT1, GUCY2C, NPPC, RAC1, ALDH8A1, RAC3, FKBP2, F3, KDR, ACE,
CAMK1G, PROCR, EDN3, PLG, LGALS7, APOE, ARL5B, CDH5, P2RY2, ARHGEF26, CCL2, ATG9A, NT5E, CD46, CAV1, FGF2, TFPI, SLC35F2, ABCA1, EDNRA, KLF2, ABCG1, F8, HMOX1, TNF,
TIE1, DECR1, APOA1, VEGFA, CD55, CALM3, MYLK3, CALM2, CALM1, MAPK3, INS, HSPA12B, CARD14, PDGFB, DNAH8, PCNP, PLAT, NOS2, TSC22D1, ALB, HUNK, ADK, PCDH8, LPA, SRC,
DDAH2, COL8A1, SLC12A1, JUN, AMOTL1, GCH1, THBD, UGCG, PTGIS, ANGPT2, HMOX2, HBA1, SCARB1, GNGT2, SIRT1, NFKBIA, HBA2, HMGCR, DNM1, PTGS2, HBS1L, TUBB2B, PPARG, ADM, NR3C2,
CD44, ASS1, DNM2, ITM2A, COL8A2, TGFB1, ENTPD5, ANGPT1, NPPA, NOX4, FLT1, DDAH1, LDLR, SLC29A2, MLEC, LOXL4, GDF2, ECE1, PLP2, NTN1, CMKLR1, PTGIR, PTF1A, TRPC1, LPL,
PXN, CYBA, TRPC3, LPAR4, PGF, SERPINC1, ADAMTS13, B3GALT4, IGF1, FTL, BACE2, STRN, FTH1, RAMP2, EDN2, ADA, MARCO, AHR, CDH13, NARS1, ATF2, CD59, USE1, MMP1, SELP,
OSBP, PPARA, SDC2, CYP2J2, CLPS, RAET1E, VCP, F2R, LYST, RARRES2, CAMKK2, KCNN4, SEBOX, AMOT, PDGFA, BMP4, SLC7A1, CXCL8, PIM1, MAPK14, IL1B, IL1A, STK11, LCAT, CASP3,
MBTPS1, PPID, PLAU, GPX1, CALCRL, CADM1, FGF1, VCL, MAPK8, NOX5, SLC43A2, NLN, ESAM, CRP, NPPB, GLA, FOXO1, LAMP2, DUOX2, AKR1B1, CAST, DUOX1, ATP5PF, GGTA1P, ATIC,
RLN2, CSK, PLA2G1B, GJA4, HSPA4, ESR1, RAC2, PPIL1, ZFP36, SPR, TRPV4, GJA1, RNASEH2A, CLEC1B, CXCR2, CRK, LIPG, LYVE1, TERF2IP, ARB2A, TXN, COL18A1, PTGS1, ANXA5, HSP90AA1,
RHOBTB1, NRP1, THBS1, INSR, MMP14, CNGA2, IL6, XDH, ACO2, AKT1S1, FGFR1, MMP2, TEAD4, GLRX, METAP2, TNFRSF6B, PCLAF, ZKSCAN1, PSMC6, GRB2, SDHAF2, PI3, UBXN11, IRS1, PPP2R2C,
PIGF, GATA2, CTSV, AGER, SOD3, SYNE3, CHAC1, F9, MMP9, RHOT1, ZNF23, TLR4, ATF3, PTPA, MARCHF6, IRF1, NOX1, SHC2, MSMO1, PRSS23, GPR45, PARP1, DGKE, PFDN4, UCP1,
PDGFRB, LOX, GAPDH, TRPC5, PDE9A, THOP1, INPP5J, MPZL1, FIS1, PGAP3, ARHGEF12, UCN2, ITGB2, GPX4, GPX5, ITGB8, NFE2L2, ITGB6, CROCC, EGR1, SUCLG2, TCIM, GLO1, NCF4, MIR217,
BGN, MIR146A, PTPN3, SERPINA12, SERPINE2, ATR, S1PR1, ITGA4, NOS1, ADAMTS12, ITGB7, KCNJ2, P4HB, PTPN11, STAT3, RAP2B, RAB1B, SORL1, SAR1A, EIF3E, ARF3, ENOX1, HMGB1, MMACHC, S100A4,
HDGF, AAMP, CSN3, PF4, UCP2, MME, HSPA14, VASP, KCNJ14, SGSM3, MYLK, LGALS3, CRHR2, TNFRSF1A, CIC, BAX, DUSP16, NASP, ITGB4, ITPR3, SMPD2, TRPC4, FOS, PRDX5, ESM1,
GSK3B, JAK2, MAPK9, HIF1A, APOA2, OCLN, HPSE, DNTT, PROC, PLCG1, ITGB3, FRS2, RHOBTB2, PIGT, HLA-G, NRP2, CD86, FDPS, SLC5A1, CTLA4, CDK20, CXCL3, TLR2, PON2, MAPK11,
ARG2, MAEA, RND1, ECHS1, HLA-E, EMCN, AP1AR, RHOD, GET1, NT5C2, ELANE, RND3, ITGAL, S100A12, THBS2, NSF, TJP1, FKBP9, FKBP7, AGTR2, FKBP6, BTRC, CREG1, SHB, CYBB,
ACTN1, FKBP3, IKBKB, MASP2, CD80, RCN1, SIRT3, RHOQ, TP53, SH2B3, ANGPTL1, MARCKS, LAMA1, FYN, GSTA3, C1QTNF12, GSTA4, GSTA2, CTF1, AGAP3, GSTA1, TXNIP, FUT9, TPGS2, GNAQ,
CXCL2, MT1G, RFK, TF, SYK, MDK, LPCAT2, FOXO3, AVIL, XBP1, PLGLB1, EEF2, ULBP1, SUPT20H, KLRD1, ASL, CYP20A1, SERPINF2, LAMB1, LYPLA1, CTSS, IRAK1, PTK2, FUT5, FKBP10,
CHD4, HLA-DPB1, AADACL3, TGS1, CYS1, WNT2, LXN, ANPEP, HLA-B, SLC25A4, SPARCL1, DCN, RPS2, SRF, UTS2R, FST, THBS3, SAA2, HNRNPD, MIR214, EPS15, ALDH1A3, BCL2L1, STX11, CNN1,
SELPLG, RELA, RRAS2, HDAC3, MCAM, TNFRSF1B, TFRC, HRG, NNAT, PDE2A, ANXA1, ACTR2, CTSK, MGP, JUP, BCL2, ARG1, ALDH2, NHERF2, GLB1, GAB1, CD4, IFT27, F5, HLA-DOB,
PTGES, COLEC12, PTGDS, PPBP, ITGAM, CREB1, CDK5, RTKN
